# PMC6080592 F3

Organism: Homo sapiens
Source: Enrichr library PFOCR Pathways 2023
Set type: genes read from a pathway figure of a published paper
Resource: https://pfocr.wikipathways.org/

Genes (51):
A2M ACOX2 ALDH1B1 BAX BIRC3 CASP12 CD74 CD86 COL3A1 CTSS CXCL10 CXCL16 CXCL9 CYBA CYBB DAO EGF EZR F2R FABP2 FYN GNAI2 GNGT2 GSN HAGH
INPP5D ITGA2B ITGAL ITGB2 ITGB3 JAK2 LGMN LIMK2 LPL MDH1 MMP2 OAT OTC PDGFRA PLAT PLAU PRNP PRODH PRODH2 PTPRE RAC2 RHOC TAPBP THBD VASP
VAV1

Study: PMC6080592
